DGIdb Drug Targets 2026
Organism: Homo sapiens
Source: Harmonizome
Sets of proteins targeted by drugs by data aggregation

## IMIDAZOLE KETONE ERASTIN
Genes: SLC7A11

## ETIRINOTECAN PEGOL
Genes: TOP1MT, TOP1

## AGOUTI-RELATED PROTEIN
Genes: MC5R, MC3R, MC4R

## WNT-974
Genes: PORCN

## MELANIN-CONCENTRATING HORMONE
Genes: MCHR2, MCHR1

## HYMECROMONE METHYL ETHER
Genes: HSD17B10

## HUMAN THYMOSIN-FRACTION 5
Genes: THY1, IL2RA

## PPI-2458
Genes: METAP2

## COMPOUND 17 [PMID: 15686906]
Genes: HMGCR

## EI1
Genes: EZH2

## ANTI-C-MET MONOCLONAL ANTIBODY SAIT301
Genes: MET

## COMPOUND 59 [PMID: 30889352]
Genes: SPHK2, SPHK1

## ALTROPANE
Genes: SLC6A3

## DENDRITIC CELL VACCINE
Genes: TERT, TP53

## GLEMBATUMUMAB
Genes: GPNMB

## ARISTOLOCHIC ACID
Genes: TAS2R31, TAS2R43, TAS2R14, MAPT, NFE2L2

## MEDI-639
Genes: DLL4

## SEL120-34A FREE BASE
Genes: CDK19, CDK8

## JNJ-41443532
Genes: CCR2

## DECAMETHONIUM BROMIDE
Genes: CHRNG, CHRND, CHRNE, CHRNB1, CHRNA1

## A33 131I
Genes: GPA33

## METHYL AMINOLEVULINATE HYDROCHLORIDE
Genes: KDM4E

## Z-ARG-LEU-VAL-AGLY-ILE-VAL-OME
Genes: CTSB

## MURAMYL DIPEPTIDE
Muramyl dipeptide is a peptidoglycan constituent of both Gram positive and Gram negative bacteria. It is composed of N-acetylmuramic acid linked by its lactic acid moiety to the N-terminus of the dipeptide L-alanyl-D-isoglutamine. (Chemical Entities of Biological Interest Ontology, CHEBI_59414)
Genes: NLRP1, NOD2

## CAS-010
Genes: USP28

## JNJ-39393406
Genes: CHRNA7

## 2-[125I]MELATONIN
Genes: MTNR1A, MTNR1B

## PINOSYLVIN METHYL ETHER
Genes: HSD17B10

## CLINDAMYCIN HYDROCHLORIDE
Genes: MRPL36, RPSA

## COMPOUND 27 [PMID: 35834807]
Genes: PIK3CD, PIK3CB, PIK3CG, PIK3CA

